primary ciliary dyskinesia 14
Xenopus tropicalis, Alliance of Genome Resources disease annotations

A primary ciliary dyskinesia that is characterized by autosomal recessive inheritance with inner dynein arm defect and axonemal disorganization, chronic upper and lower airway infections, and has material basis in homozygous or compound heterozygous mutation in the CCDC39 gene on chromosome 3q26.

Identifier: DOID:0110598
Synonyms: CILD14; primary ciliary dyskinesia 14, with or without situs inversus
Parent terms: is a primary ciliary dyskinesia
Evidence codes: IEA electronic annotation

Associated genes (1):
- ccdc39 (coiled-coil domain 39 molecular ruler complex subunit): implicated via orthology, IEA based on CCDC39 (Hsa), Ccdc39 (Mmu)
